Organism: Homo sapiens
Source: Harmonizome dataset NURSA Protein-Protein Interactions
Set type: interacting protein
Association: protein-protein associations by co-occurrence of proteins in complexes recovered using IP-MS
Measurement: protein complex by immuno-precipitation followed by mass spectrometry

Genes (1):
- CUL4A (cullin 4A)

Set: DDB1
damage-specific DNA binding protein 1, 127kDa. The protein encoded by this gene is the large subunit (p127) of the heterodimeric DNA damage-binding (DDB) complex while another protein (p48) forms the small subunit. This protein complex functions in nucleotide-excision repair and binds to DNA following UV damage. Defective activity of this complex causes the repair defect in patients with xeroderma pigmentosum complementation group E (XPE) - an autosomal recessive disorder characterized by photosensitivity and early onset of carcinomas. However, it remains for mutation analysis to demonstrate whether the defect in XPE patients is in this gene or the gene encoding the small subunit. In addition, Best vitelliform mascular dystrophy is mapped to the same region as this gene on 11q, but no sequence alternations of this gene are demonstrated in Best disease patients. The protein encoded by this gene also functions as an adaptor molecule for the cullin 4 (CUL4) ubiquitin E3 ligase complex by facilitating the binding of substrates to this complex and the ubiquitination of proteins. [provided by RefSeq, May 2012] (NCBI Entrez Gene Database, 1642)
Link: http://www.ncbi.nlm.nih.gov/gene/1642
